# ML151

Organism: Homo sapiens
Source: Probes & Drugs

Targets (8):
- DNAB: biochemical pActivity 5.93
- LMNA (lamin A/C): biochemical pActivity 4.5
- MAPT (microtubule associated protein tau): biochemical pActivity 4.9
- RAD51 (RAD51 recombinase): biochemical pActivity 5.88
- RORC (RAR related orphan receptor C): biochemical pActivity 4.7
- TGR: biochemical pActivity 5.55
- THRB (thyroid hormone receptor beta): biochemical pActivity 5.15
- VDR (vitamin D receptor): biochemical pActivity 4.27
